Organism: Drosophila melanogaster
Source: FlyBase gene groups

Members (7):
CG18809, prage, egl, CG12877, Ddx1, CG6833, Tudor-SN

Gene group: Unclassified nucleases (NASE-U)
Identifier: FBgg0001545
Parent terms: subgroup of Nucleases (hydrolytic mechanism) (NASE)
